Organism: Homo sapiens
Source: Rat Genome Database disease ontology annotations
Evidence codes: IAGP association of genotype and phenotype

Genes annotated directly (1):
- DNAAF6 (dynein axonemal assembly factor 6): IAGP from ClinVar; IAGP from OMIM; IAGP from ClinVar PMID:25741868; 2 more

Disease: primary ciliary dyskinesia 36
A primary ciliary dyskinesia characterized by absence of outer dynein arms, defects in inner dynein arms, chronic airway disease and recurrent sinopulmonary infections, male infertility, and laterality defects in about half of patients that has material basis in hemizygous mutation in the PIH1D3 gene on chromosome Xq22.3.
Identifier: DOID:0111850
Synonyms: CILD36; DNAAF6-RELATED CONDITION; primary ciliary dyskinesia 36, with or without situs inversus; X-linked primary ciliary dyskinesia 36
Parent terms: is a primary ciliary dyskinesia
